Organism: Homo sapiens
Source: DisGeNET, all sources
Class: Neoplastic Process

Score below 0.1, mostly text-mined (27):
PIK3CD, PIK3CG, PIK3CA, PIK3CB, MS4A1, KRT20, SMUG1, BCL2, IL2, ATM, BAX, BCL2L2, BCL3, CDC25A, CDC25C, CDKN2A, CRP, FCGR3A, ABCB1, SCT, TP53, ZAP70, TBC1D9, RTEL1, DIXDC1,
CYP4V2, BCL2L2-PABPN1

Disease: Indolent Non-Hodgkin Lymphoma
UMLS: C1334170
